atn1
Homo sapiens, Harmonizome dataset GeneRIF Biological Term Annotations

atrophin 1. Dentatorubral pallidoluysian atrophy (DRPLA) is a rare neurodegenerative disorder characterized by cerebellar ataxia, myoclonic epilepsy, choreoathetosis, and dementia. The disorder is related to the expansion from 7-23 copies to 49-75 copies of a trinucleotide repeat (CAG/CAA) within this gene. The encoded protein includes a serine repeat and a region of alternating acidic and basic amino acids, as well as the variable glutamine repeat. Alternative splicing results in two transcripts variants that encode the same protein. [provided by RefSeq, Feb 2010] (NCBI Entrez Gene Database, 1822)

Set type: biological term
Association: gene-biological term associations from literature-supported statements describing functions of genes
Measurement: association by literature curation

Genes (2):
ATN1, CD163
